delorazepam
Homo sapiens, DrugCentral

Targets (16):
- GABRA1 (gamma-aminobutyric acid type A receptor subunit alpha1): pIC50 8.745; ion channel
- GABRA2 (gamma-aminobutyric acid type A receptor subunit alpha2): pIC50 8.55; ion channel
- GABRA3 (gamma-aminobutyric acid type A receptor subunit alpha3): pIC50 8.55; ion channel
- GABRA4 (gamma-aminobutyric acid type A receptor subunit alpha4): pIC50 8.55; ion channel
- GABRA5 (gamma-aminobutyric acid type A receptor subunit alpha5): pIC50 8.55; ion channel
- GABRA6 (gamma-aminobutyric acid type A receptor subunit alpha6): pIC50 8.55; ion channel
- GABRB1 (gamma-aminobutyric acid type A receptor subunit beta1): pIC50 8.55; ion channel
- GABRB2 (gamma-aminobutyric acid type A receptor subunit beta2): pIC50 8.745; ion channel
- GABRB3 (gamma-aminobutyric acid type A receptor subunit beta3): pIC50 8.55; ion channel
- GABRD (gamma-aminobutyric acid type A receptor subunit delta): pIC50 8.55; ion channel
- GABRE (gamma-aminobutyric acid type A receptor subunit epsilon): pIC50 8.55; ion channel
- GABRG1 (gamma-aminobutyric acid type A receptor subunit gamma1): pIC50 8.55; ion channel
- GABRG2 (gamma-aminobutyric acid type A receptor subunit gamma2): pIC50 8.745; ion channel
- GABRG3 (gamma-aminobutyric acid type A receptor subunit gamma3): pIC50 8.55; ion channel
- GABRP (gamma-aminobutyric acid type A receptor subunit pi): pIC50 8.55; ion channel
- GABRQ (gamma-aminobutyric acid type A receptor subunit theta): pIC50 8.55; ion channel
